Organism: Homo sapiens
Source: Enrichr library Cancer Cell Line Encyclopedia
Set type: genes highly expressed in a cancer cell line relative to other lines
Resource: https://portals.broadinstitute.org/ccle/home

Genes (97):
- ALDH4A1 (aldehyde dehydrogenase 4 family member A1)
- ALG1 (ALG1 chitobiosyldiphosphodolichol beta-mannosyltransferase)
- AMH (anti-Mullerian hormone)
- ANK1 (ankyrin 1)
- AP2A2 (adaptor related protein complex 2 subunit alpha 2)
- ARHGDIG (Rho GDP dissociation inhibitor gamma)
- BEGAIN (brain enriched guanylate kinase associated)
- BFSP1 (beaded filament structural protein 1)
- BRINP3 (BMP/retinoic acid inducible neural specific 3)
- BTC (betacellulin)
- CACNG7 (calcium voltage-gated channel auxiliary subunit gamma 7)
- CADM2 (cell adhesion molecule 2)
- CCDC190 (coiled-coil domain containing 190)
- CCM2L (CCM2 like scaffold protein)
- CFAP299 (cilia and flagella associated protein 299)
- CHD5 (chromodomain helicase DNA binding protein 5)
- CLDN11 (claudin 11)
- CLTC-IT1
- CPNE7 (copine 7)
- CUBN (cubilin)
- CYP27C1 (cytochrome P450 family 27 subfamily C member 1)
- CYP4Z1 (cytochrome P450 family 4 subfamily Z member 1)
- DDIT4L (DNA damage inducible transcript 4 like)
- DNTTIP2 (deoxynucleotidyltransferase terminal interacting protein 2)
- DOCK11 (dedicator of cytokinesis 11)
- DPYD (dihydropyrimidine dehydrogenase)
- DRC11 (dynein regulatory complex subunit 11)
- EMCN (endomucin)
- EPHA4 (EPH receptor A4)
- ERCC6 (ERCC excision repair 6, chromatin remodeling factor)
- FBXO44 (F-box protein 44)
- FOXD2-AS1 (FOXD2 adjacent opposite strand RNA 1)
- GABRD (gamma-aminobutyric acid type A receptor subunit delta)
- GRIN2C (glutamate ionotropic receptor NMDA type subunit 2C)
- HCN1 (hyperpolarization activated cyclic nucleotide gated potassium channel 1)
- HOXB8 (homeobox B8)
- IL27RA (interleukin 27 receptor subunit alpha)
- INE1 (inactivation escape 1)
- KANK4 (KN motif and ankyrin repeat domains 4)
- KCNIP3 (potassium voltage-gated channel interacting protein 3)
- KNDC1 (kinase non-catalytic C-lobe domain containing 1)
- LHX1 (LIM homeobox 1)
- LOC100506599
- LOC100506995
- LOC100507009
- LOC100507094
- LOC100507634 (uncharacterized LOC100507634)
- LOC100652912
- LOC154092
- LOC641467
- MAP2K2 (mitogen-activated protein kinase kinase 2)
- MGC16075
- MGC16703
- MYPN (myopalladin)
- NFAT5 (nuclear factor of activated T cells 5)
- NGEF (neuronal guanine nucleotide exchange factor)
- NKX2-5 (NK2 homeobox 5)
- NR2F1 (nuclear receptor subfamily 2 group F member 1)
- OSR1 (odd-skipped related transcription factor 1)
- PDIA2 (protein disulfide isomerase family A member 2)
- PKD1L1-AS1 (PKD1L1 antisense RNA 1)
- PLPPR3 (phospholipid phosphatase related 3)
- PNPLA6 (patatin like domain 6, lysophospholipase)
- PODNL1 (podocan like 1)
- PRND (prion like protein doppel)
- PRRC2A (proline rich coiled-coil 2A)
- RBM27 (RNA binding motif protein 27)
- RGS4 (regulator of G protein signaling 4)
- RGS5 (regulator of G protein signaling 5)
- ROBO4 (roundabout guidance receptor 4)
- RSPO4 (R-spondin 4)
- S100A5 (S100 calcium binding protein A5)
- SCNN1D (sodium channel epithelial 1 subunit delta)
- SEMA6B (semaphorin 6B)
- SH3TC2 (SH3 domain and tetratricopeptide repeats 2)
- SHC3 (SHC adaptor protein 3)
- SHOX2 (SHOX homeobox 2)
- SLC25A35 (solute carrier family 25 member 35)
- SLC25A41 (solute carrier family 25 member 41)
- SLC45A1 (solute carrier family 45 member 1)
- SLC66A1LP (solute carrier family 66 member 1 like, pseudogene)
- SUGP2 (SURP and G-patch domain containing 2)
- SYMPK (symplekin scaffold protein)
- TCOF1 (treacle ribosome biogenesis factor 1)
- TLR8-AS1 (TLR8 antisense RNA 1)
- TM4SF18 (transmembrane 4 L six family member 18)
- TNFSF4 (TNF superfamily member 4)
- TPRG1 (tumor protein p63 regulated 1)
- TPTE2P6 (TPTE2 pseudogene 6)
- TRIM55 (tripartite motif containing 55)
- UBE2U (ubiquitin conjugating enzyme E2 U)
- XK (X-linked Kx blood group antigen, Kell and VPS13A binding protein)
- YJEFN3 (YjeF N-terminal domain containing 3)
- ZDHHC1 (zDHHC palmitoyltransferase 1)
- ZDHHC14 (zDHHC palmitoyltransferase 14)
- ZDHHC8BP (ZDHHC8B, pseudogene)
- ZNF417 (zinc finger protein 417)

Gene set: MIAPACA2 PANCREAS
